GO term: bone mineralization
Species: Mus musculus
Database: Gene Ontology annotations
Description: The deposition of hydroxyapatite, a form of calcium phosphate with the formula Ca10(PO4)6(OH)2, in bone tissue.
Identifier: GO:0030282
Parent terms: is a biomineral tissue development; is a animal gross anatomical part developmental process; part of ossification
Child terms with annotated genes: bone mineralization involved in bone maturation (8)
Aspect: biological process
Evidence codes: IBA biological aspect of ancestor; IDA direct assay; IEA electronic annotation; IGI genetic interaction; IMP mutant phenotype; ISO sequence orthology; ISS sequence or structural similarity

Genes annotated directly (61):
- Mmp13 (matrix metallopeptidase 13): involved in, IMP PMID:17987127
- Aspn (asporin): involved in, ISS; IEA; ISO
- Cyp27b1 (cytochrome P450, family 27, subfamily b, polypeptide 1): involved in, IEA
- Atf4 (activating transcription factor 4): involved in, IMP PMID:15109498
- Cer1 (cerberus 1, DAN family BMP antagonist): involved in, IEA; ISO
- Icmt (isoprenylcysteine carboxyl methyltransferase): acts upstream of or within, IGI with Zmpste24 PMID:23686339
- Rogdi (rogdi homolog): acts upstream of or within, IMP PMID:38172607
- Ifitm5 (interferon induced transmembrane protein 5): acts upstream of or within, IMP PMID:18442316; IMP PMID:33273604 | involved in, IMP PMID:20838829; IBA; IEA; ISO
- Pikfyve (phosphoinositide kinase, FYVE type zinc finger containing): involved in, IMP PMID:25178411
- Tmem38b (transmembrane protein 38B): acts upstream of or within, IMP PMID:27188440
- Alpl (alkaline phosphatase, liver/bone/kidney): involved in, IMP PMID:10620060; IMP PMID:11028439; IGI with Alpl (occurs in osteoblast) PMID:12082181; IGI with Enpp1 (occurs in osteoblast) PMID:12082181; 18 more
- Col6a1 (collagen, type VI, alpha 1): acts upstream of or within, IMP PMID:19248115
- Phospho1 (phosphatase, orphan 1): involved in, IMP PMID:17227223; IMP PMID:20684022; IMP PMID:26457330
- Slc24a3 (solute carrier family 24 (sodium/potassium/calcium exchanger), member 3): acts upstream of or within, IMP (occurs in femur) PMID:28602864
- Fgfr3 (fibroblast growth factor receptor 3): involved in, IMP PMID:20582225
- Cst5 (cystatin D): involved in, IMP PMID:16680148
- Fgfr2 (fibroblast growth factor receptor 2): acts upstream of or within, IMP PMID:12756187
- Duox2 (dual oxidase 2): acts upstream of or within, IMP PMID:17440044
- Bmp2 (bone morphogenetic protein 2): acts upstream of or within, IDA PMID:15657444; IDA PMID:19213727; IGI with Wnt11 PMID:19213727; IGI with Rspo2 PMID:19213727
- Enpp1 (ectonucleotide pyrophosphatase/phosphodiesterase 1): involved in, IGI with Alpl (occurs in osteoblast) PMID:12082181; IGI with Alpl (occurs in calvarial osteoblast) PMID:12082181; IGI with Alpl (occurs in hindlimb) PMID:12082181; IGI with Alpl (occurs in lumbar vertebra) PMID:12082181; 16 more
- Rspo2 (R-spondin 2): acts upstream of or within, IGI with Wnt11 PMID:19213727; IGI with Bmp2 PMID:19213727
- Fkrp (fukutin related protein): acts upstream of or within, IMP PMID:27109613; IMP PMID:29571322
- Creld2 (cysteine-rich with EGF-like domains 2): acts upstream of or within, IMP PMID:32181934
- Zmpste24 (zinc metallopeptidase, STE24): acts upstream of or within, IGI with Icmt PMID:23686339
- Phex (phosphate regulating endopeptidase homolog, X-linked): acts upstream of or within, IMP PMID:15843468
- Ptn (pleiotrophin): acts upstream of or within, IDA PMID:12413943
- Alox15 (arachidonate 15-lipoxygenase): acts upstream of or within, IMP PMID:14716014
- Axin2 (axin 2): acts upstream of or within, IMP PMID:19623616
- Lgr4 (leucine-rich repeat-containing G protein-coupled receptor 4): involved in, IMP PMID:19605502
- Smpd3 (sphingomyelin phosphodiesterase 3, neutral): acts upstream of or within, IDA PMID:21788370; IMP PMID:21788370; IMP PMID:24585429
- Eif2ak3 (eukaryotic translation initiation factor 2 alpha kinase 3): acts upstream of or within, IMP PMID:11997520
- Arl15 (ADP-ribosylation factor-like 15): acts upstream of or within, IMP PMID:37773757
- Pth1r (parathyroid hormone 1 receptor): acts upstream of or within, IMP PMID:11606467; IMP PMID:9832460
- Spp1 (secreted phosphoprotein 1): involved in, IDA PMID:12817751; IMP PMID:12817751; IBA
- Mtss1 (MTSS I-BAR domain containing 1): acts upstream of or within, IMP PMID:21406566
- Ibsp (integrin binding sialoprotein): acts upstream of or within, IMP (occurs in tibia) PMID:25464126 | involved in, IBA
- Lhfpl6 (LHFPL tetraspan subfamily member 6): acts upstream of or within, IMP PMID:31042701
- Gpc3 (glypican 3): acts upstream of or within, IMP PMID:15936336
- Ank (progressive ankylosis): involved in, IDA PMID:12817751; IMP PMID:12817751
- Wnt11 (WNT family member 11): acts upstream of or within, IGI with Bmp2 PMID:19213727
- Clec3b (C-type lectin domain family 3, member b): involved in, ISS; IBA; ISO
- Pkdcc (protein kinase domain containing, cytoplasmic): acts upstream of or within, IMP PMID:21553379
- Comp (cartilage oligomeric matrix protein): acts upstream of or within, IMP PMID:27151399
- Sbds (SBDS ribosome maturation factor): involved in, IEA; ISO
- Pth (parathyroid hormone): involved in, IDA PMID:11606467
- Gpnmb (glycoprotein (transmembrane) nmb): involved in, IEA
- Fgr (FGR proto-oncogene, Src family tyrosine kinase): acts upstream of or within, IMP PMID:16964445
- Ercc2 (excision repair cross-complementing rodent repair deficiency, complementation group 2): acts upstream of or within, IMP PMID:17020410
- Prickle1 (prickle planar cell polarity protein 1): involved in, IMP PMID:23913870
- Dlk1 (delta like non-canonical Notch ligand 1): acts upstream of or within, IMP PMID:21308776
- Asgr2 (asialoglycoprotein receptor 2): involved in, IEA
- Col1a2 (collagen, type I, alpha 2): acts upstream of or within, IMP PMID:22910579
- Fbxl15 (F-box and leucine-rich repeat protein 15): involved in, ISS; ISO
- Nfix (nuclear factor I/X): involved in, IMP PMID:17353270
- Fosl2 (fos-like antigen 2): acts upstream of or within, IMP PMID:15509771
- Tcf7l2 (transcription factor 7 like 2, T cell specific, HMG box): acts upstream of or within, IGI with Wnt11 PMID:19213727
- Klf10 (Kruppel-like transcription factor 10): acts upstream of or within, IMP PMID:15657444
- Sbno2 (strawberry notch 2): acts upstream of or within, IMP PMID:23980096
- Herc1 (HECT and RLD domain containing E3 ubiquitin protein ligase family member 1): acts upstream of or within, IMP PMID:36635269
- Lox (lysyl oxidase): acts upstream of or within, IMP PMID:19458888
- Ptgs2 (prostaglandin-endoperoxide synthase 2): acts upstream of or within, ISO PMID:18519738

Shown not to apply (3):
- Minpp1 (multiple inositol polyphosphate histidine phosphatase 1): involved in, IMP PMID:10938126
- Pthlh (parathyroid hormone-like peptide): acts upstream of or within, IMP PMID:11606467
- Gla (galactosidase, alpha): acts upstream of or within, IMP PMID:16697974

Further genes annotated to more specific terms (6):
- Ano6 (anoctamin 6)
- Ccdc154 (coiled-coil domain containing 154)
- Ift80 (intraflagellar transport 80)
- Igf1 (insulin-like growth factor 1)
- Lep (leptin)
- Snx10 (sorting nexin 10)
